imidazoleglycerol-phosphate synthase activity
Candida albicans SC5314, Gene Ontology annotations

Catalysis of the reaction: phosphoribulosylformimino-AICAR-P + L-glutamine = D-erythro-imidazole-glycerol-phosphate + aminoimidazole carboxamide ribonucleotide + L-glutamate + 2 H+.

Identifier: GO:0000107
Synonyms: imidazole glycerol phosphate synthase activity; imidazoleglycerol phosphate synthase activity
Parent terms: is a pentosyltransferase activity
Aspect: molecular function
Evidence codes: IBA biological aspect of ancestor

Genes annotated directly (1):
- HIS7 (imidazoleglycerol-phosphate synthase): enables, IBA
